Organism: Homo sapiens
Source: TFLink, small- and large-scale evidence (part 1 of 2)

Targets (5091):
A1CF, AAAS, AAMDC, AAMP, AANAT, AAR2, AARS2, AARSD1, AASDH, AASS, AATF, ABCA7, ABCB10, ABCB8, ABCB9, ABCC10, ABCC3, ABCC5, ABCE1, ABCF1, ABCF2, ABCG2, ABHD1, ABHD10, ABHD13,
ABHD16A, ABHD17B, ABHD17C, ABHD2, ABHD5, ABHD8, ABITRAM, ABLIM1, ABLIM2, ABR, ABRAXAS2, ABT1, ACAA1, ACACA, ACAD10, ACAD8, ACADSB, ACAP2, ACAT2, ACBD3, ACBD4, ACBD5, ACBD7, ACD, ACIN1,
ACLY, ACO1, ACOT8, ACOX3, ACOXL, ACP1, ACP2, ACP3, ACSL1, ACSL3, ACSS2, ACTB, ACTL6A, ACTMAP, ACTN1, ACTN3, ACTN4, ACTR10, ACTR2, ACTR3, ACTR8, ACVR1, ACVR1B, ACY3, ACYP1,
ACYP2, ADA, ADAM11, ADAM15, ADAM17, ADAM22, ADAM9, ADAMTSL5, ADAP1, ADAP2, ADARB1, ADAT1, ADCY6, ADCY7, ADD1, ADD3, ADGRE2, ADGRE5, ADGRG1, ADK, ADNP, ADNP2, ADO, ADPGK, ADPRHL1,
ADSL, ADSS1, AEN, AFG1L, AFMID, AFTPH, AGBL5, AGFG1, AGK, AGL, AGMO, AGO1, AGPAT1, AGPAT3, AGPAT4, AGPAT5, AGTRAP, AHCY, AHCYL1, AHDC1, AHI1, AHNAK, AHSA1, AHSA2P, AIFM1,
AIP, AIRIM, AJUBA, AK1, AK2, AK4, AKAP1, AKAP13, AKAP3, AKAP8, AKAP8L, AKAP9, AKIRIN1, AKR1A1, AKR1E2, AKT2, AKTIP, ALDH18A1, ALDH1A2, ALDH1A3, ALDH1B1, ALDH3A1, ALDH4A1, ALDH6A1, ALDH7A1,
ALDOA, ALDOC, ALG1, ALG10, ALG11, ALG14, ALG5, ALG9, ALKBH2, ALKBH3, ALKBH6, ALKBH7, ALOX12B, AMBRA1, AMFR, AMMECR1L, AMN, AMOTL2, AMPD3, ANAPC1, ANAPC10, ANAPC16, ANAPC2, ANGPTL6, ANKDD1A,
ANKEF1, ANKFY1, ANKHD1, ANKHD1-EIF4EBP3, ANKIB1, ANKMY2, ANKRA2, ANKRD11, ANKRD13A, ANKRD16, ANKRD23, ANKRD24, ANKRD27, ANKRD29, ANKRD34A, ANKRD36, ANKRD37, ANKRD39, ANKRD49, ANKRD50, ANKRD54, ANKS1A, ANKZF1, ANO10, ANO8,
ANP32B, ANP32E, ANXA11, ANXA3, AOAH, AP1B1, AP1G2, AP1S3, AP2A1, AP2B1, AP2M1, AP2S1, AP3M2, AP3S1, AP3S2, AP4M1, AP5S1, APBB3, APC, APLF, APOBEC3D, APOD, APOLD1, APPL1, APPL2,
AQR, ARAF, ARB2A, AREG, AREL1, ARF4, ARFGEF2, ARFIP1, ARFIP2, ARG2, ARHGAP11A, ARHGAP19, ARHGAP26, ARHGAP28, ARHGAP32, ARHGAP4, ARHGAP45, ARHGAP5, ARHGDIG, ARHGEF10, ARHGEF12, ARHGEF28, ARHGEF37, ARHGEF38, ARHGEF9,
ARID1B, ARID3A, ARID3B, ARID4B, ARIH1, ARL13B, ARL14EP, ARL17A, ARL2BP, ARL4A, ARL6, ARL6IP4, ARL6IP6, ARMC1, ARMC10, ARMC2, ARMC6, ARMC8, ARMC9, ARMCX5, ARMH1, ARMH3, ARPC3, ARPC4, ARPC4-TTLL3,
ARPC5L, ARPP19, ARRB2, ARRDC1, ARRDC3, ARRDC4, ARV1, ARVCF, ASAH2B, ASB1, ASB13, ASB6, ASB8, ASCC1, ASDURF, ASF1A, ASH1L, ASIC1, ASNS, ASNSD1, ASPH, ASPM, ASXL1, ASXL2, ATAD2B,
ATAD3A, ATAD3B, ATAT1, ATF1, ATF2, ATF5, ATF6B, ATF7, ATF7-NPFF, ATF7IP, ATF7IP2, ATG10, ATG12, ATG13, ATG14, ATG4A, ATG4B, ATG4C, ATG5, ATG7, ATG9A, ATL2, ATN1, ATOSA, ATP10B,
ATP11A, ATP11B, ATP13A2, ATP1A1, ATP1B3, ATP2A2, ATP5F1A, ATP5F1B, ATP5MC1, ATP5MC2, ATP5MC3, ATP5ME, ATP5MG, ATP5MJ, ATP5PD, ATP5PF, ATP6AP1, ATP6AP2, ATP6V0A1, ATP6V0A2, ATP6V0B, ATP6V1C1, ATP6V1D, ATP6V1E1, ATP6V1E2,
ATP6V1G2, ATP6V1G2-DDX39B, ATP7B, ATP8A1, ATP8B1, ATPAF1, ATPAF2, ATR, ATRIP, ATRN, ATRX, ATXN10, ATXN1L, ATXN2L, ATXN7L3, AUNIP, AURKAIP1, AURKB, AVPI1, AVPR2, AXDND1, AXIN2, AZIN1, AZIN2, B2M,
B3GALT5, B3GAT3, B3GNT3, B4GALNT1, B4GALT4, B4GAT1, B9D1, BABAM1, BACE1, BAG6, BAHD1, BAIAP3, BARX2, BATF3, BAX, BAZ1B, BAZ2A, BBOF1, BBS1, BBS10, BBS12, BBS4, BBS7, BBX, BCAR3,
BCAS3, BCAT2, BCCIP, BCKDHA, BCKDK, BCL2, BCL2L1, BCL2L11, BCL2L13, BCL2L15, BCL7A, BCL7C, BCL9, BCS1L, BDP1, BECN1, BIN1, BIN3, BIRC3, BIRC5, BIRC6, BIVM, BLM, BLOC1S2, BLOC1S4,
BLOC1S5, BLOC1S5-TXNDC5, BLOC1S6, BLZF1, BMAL1, BMF, BMP2K, BMP4, BMP6, BMPR1A, BMS1, BNIP2, BNIP3L, BOD1, BOD1L1, BORA, BORCS5, BORCS7, BORCS7-ASMT, BORCS8, BPGM, BPHL, BPNT1, BRAP, BRCA1,
BRD2, BRD8, BRF1, BRF2, BRI3, BRI3BP, BRIP1, BRMS1, BRMS1L, BRPF1, BSCL2, BSDC1, BTAF1, BTBD1, BTBD10, BTBD6, BTBD9, BTD, BTF3, BTG1, BTN2A1, BTN2A2, BTN3A1, BTN3A2, BTN3A3,
BUB1B, BUB3, BUD23, BZW2, C10orf143, C11orf68, C12orf43, C12orf60, C12orf76, C14orf93, C15orf61, C17orf75, C19orf25, C19orf44, C19orf47, C19orf48P, C1D, C1orf105, C1orf122, C1orf21, C1orf216, C1orf35, C1orf53, C1orf56, C1QTNF1,
C20orf96, C21orf91, C22orf23, C22orf39, C2CD2, C2CD2L, C2orf15, C2orf68, C2orf81, C3orf38, C3orf52, C4orf33, C5orf24, C5orf52, C5orf63, C6orf141, C6orf47, C6orf89, C7orf25, C7orf57, C8G, C8orf44, C8orf76, C8orf82, C9orf43,
C9orf72, C9orf85, CA11, CA12, CAAP1, CABIN1, CACNA1G, CACNB3, CACNB4, CACTIN, CACUL1, CADM4, CAGE1, CALCOCO1, CALR, CALR3, CALU, CAMK2N2, CAMLG, CAMSAP2, CAMTA1, CAND1, CANT1, CANX, CAPG,
CAPN7, CAPN8, CAPNS1, CAPRIN2, CAPS2, CAPZA2, CARD19, CARD8, CARHSP1, CARMIL2, CARS2, CASP9, CAST, CASTOR3P, CASZ1, CATSPERD, CBFB, CBLL1, CBLN3, CBR4, CBX1, CBX4, CBY1, CCAR1, CCAR2,
CCDC102B, CCDC107, CCDC110, CCDC112, CCDC12, CCDC121, CCDC134, CCDC138, CCDC142, CCDC146, CCDC148, CCDC15, CCDC150, CCDC157, CCDC159, CCDC171, CCDC174, CCDC184, CCDC191, CCDC192, CCDC28A, CCDC28A-AS1, CCDC30, CCDC34, CCDC40,
CCDC51, CCDC57, CCDC59, CCDC61, CCDC7, CCDC71, CCDC71L, CCDC77, CCDC78, CCDC86, CCDC87, CCDC88A, CCDC91, CCDC92, CCHCR1, CCM2, CCN1, CCN2, CCNB1IP1, CCND2, CCND3, CCNF, CCNI, CCNJL, CCNK,
CCNL1, CCNL2, CCNT1, CCS, CCT2, CCT6B, CCT7, CD109, CD24, CD274, CD2BP2, CD320, CD47, CD55, CD68, CD70, CD72, CD99, CDA, CDADC1, CDC123, CDC14B, CDC20, CDC23, CDC25C,
CDC26, CDC34, CDC40, CDC42, CDC42EP4, CDC42SE1, CDC45, CDC50A, CDC6, CDC7, CDCA3, CDCA4, CDCA5, CDCA7L, CDCA8, CDH3, CDHR3, CDIN1, CDIPT, CDK1, CDK10, CDK11A, CDK11B, CDK12, CDK13,
CDK18, CDK19, CDK20, CDK2AP2, CDK5RAP1, CDK5RAP2, CDK5RAP3, CDK7, CDKL1, CDKL3, CDKL5, CDKN2A, CDKN2C, CDKN3, CDON, CDPF1, CDR2, CDT1, CDYL, CEBPG, CEBPZ, CELF6, CELSR2, CEMP1, CENPA,
CENPC, CENPF, CENPK, CENPM, CENPN, CENPO, CENPS, CENPS-CORT, CENPT, CENPU, CENPW, CEP104, CEP112, CEP128, CEP131, CEP164, CEP192, CEP41, CEP44, CEP55, CEP57, CEP68, CEP78, CEP83, CEP85,
CEP89, CEPT1, CERS6, CES2, CETN2, CFAP184, CFAP20, CFAP20DC, CFAP210, CFAP221, CFAP298, CFAP298-TCP10L, CFAP36, CFAP410, CFAP43, CFAP53, CFAP57, CFAP58, CFAP61, CFAP68, CFAP69, CFAP70, CFAP96, CFDP1, CFTR,
CGGBP1, CGREF1, CGRRF1, CHAC1, CHAF1A, CHCHD10, CHCHD3, CHCHD6, CHCT1, CHD1, CHD2, CHD4, CHD6, CHD8, CHD9, CHGB, CHKB, CHKB-CPT1B, CHLSN, CHM, CHMP2A, CHMP3, CHMP4A, CHMP4B, CHMP7,
CHN1, CHORDC1, CHP1, CHPF, CHPF2, CHRAC1, CHRNA4, CHRNA7, CHST12, CHST7, CHSY1, CHSY3, CHTF18, CHTF8, CHURC1, CHURC1-FNTB, CIAO1, CIAO2B, CIB2, CIBAR1, CIC, CIRBP, CISD2, CISD3, CIT,
CIZ1, CKAP2, CKAP2L, CKAP5, CKB, CLASRP, CLCF1, CLCN3, CLDN1, CLDN12, CLDN16, CLEC16A, CLIC1, CLIP1, CLIP2, CLK1, CLK3, CLN3, CLN5, CLN8, CLNK, CLP1, CLPB, CLPP, CLPTM1,
CLPTM1L, CLPX, CLRN3, CLSPN, CLTA, CLUH, CMBL, CMC2, CMSS1, CMTM4, CMTM8, CNBD2, CNDP2, CNGA4, CNIH1, CNNM2, CNNM3, CNNM4, CNOT1, CNOT10, CNOT4, CNOT6L, CNOT7, CNPY4, CNST,
CNTRL, CNTROB, COA6, COG2, COG3, COG4, COG5, COG8, COIL, COL17A1, COMMD2, COMMD3, COMMD3-BMI1, COMMD5, COMMD6, COMMD8, COMMD9, COPA, COPG1, COPG2, COPS3, COPS7A, COPS7B, COPS8, COPZ1,
COQ10A, COQ3, COQ4, COQ5, COQ6, COQ7, COQ8A, COQ8B, CORO2A, CORO7, CORO7-PAM16, COTL1, COX10, COX14, COX16, COX17, COX19, COX6A1, COX6B1, COX7A2L, COX7C, COXFA4, COXFA4L3, CPAMD8, CPD,
CPEB4, CPOX, CPSF2, CPSF3, CPSF6, CPSF7, CPVL, CR2, CRACDL, CRAMP1, CRAT, CRBN, CREB1, CREB3L3, CREBRF, CREG1, CRELD2, CRIPAK, CRNKL1, CROT, CRTAP, CRTC1, CRYBA2, CRYBG2, CSAD,
CSF1, CSGALNACT1, CSNK1A1, CSNK1D, CSNK1E, CSNK1G1, CSNK1G2, CSNK1G3, CSRNP2, CSTF2T, CSTF3, CSTPP1, CTCF, CTDNEP1, CTDSP1, CTDSPL, CTH, CTNNA1, CTNNB1, CTNNBIP1, CTNNBL1, CTPS1, CTR9, CTSA, CTSB,
CTSC, CTSH, CTSV, CTU1, CTU2, CUL2, CUL3, CUL4A, CUL5, CWC15, CWC22, CWC25, CWF19L1, CXCL2, CXCR4, CXXC1, CYB561D2, CYB5A, CYB5B, CYB5D2, CYB5R5, CYBC1, CYC1, CYCS, CYFIP1,
CYLD, CYP1A1, CYP26B1, CYP2R1, CYP2U1, CYP4F12, CYREN, CYRIB, CYTH1, CYTH2, CYTH3, CYTIP, CZIB, DAAM1, DAB1, DAGLA, DALRD3, DAPK3, DAZAP1, DAZAP2, DBNL, DBP, DBR1, DBT, DCAF11,
DCAF12, DCAF13, DCAF15, DCAF17, DCAF4, DCAF7, DCAKD, DCBLD2, DCK, DCLRE1C, DCP1A, DCP2, DCTN3, DCTN4, DCTN5, DCTPP1, DCUN1D3, DCUN1D4, DCUN1D5, DCXR, DDB2, DDR1, DDX1, DDX11, DDX18,
DDX19A, DDX19B, DDX24, DDX27, DDX31, DDX39A, DDX46, DDX52, DDX55, DDX59, DECR1, DEDD2, DELE1, DENND1C, DENND3, DENND4A, DENND4C, DENND6B, DERL1, DERL3, DERPC, DESI2, DET1, DFFB, DGAT1,
DGAT2, DGCR2, DGCR8, DGKH, DGKZ, DHDDS, DHDH, DHFR2, DHODH, DHPS, DHRS1, DHRS7, DHRS7B, DHTKD1, DHX16, DHX34, DHX35, DHX40, DHX57, DIABLO, DIAPH1, DIAPH3, DIP2A, DIPK1A, DIS3,
DISP3, DKC1, DKKL1, DLAT, DLD, DLG1, DLGAP4, DLGAP5, DLK2, DLL4, DLX1, DLX6, DMAC2, DMAC2L, DMAP1, DMRT2, DMTF1, DMWD, DMXL1, DMXL2, DNAAF10, DNAAF11, DNAAF19, DNAAF3, DNAAF4,
DNAAF5, DNAAF6, DNAH2, DNAH6, DNAH7, DNAI3, DNAI7, DNAJA3, DNAJA4, DNAJB1, DNAJB11, DNAJB4, DNAJB5, DNAJB6, DNAJC1, DNAJC10, DNAJC13, DNAJC14, DNAJC16, DNAJC18, DNAJC19, DNAJC2, DNAJC24, DNAJC25, DNAJC25-GNG10,
DNAJC27, DNAJC28, DNAJC3, DNAJC30, DNAJC5, DNAJC7, DNASE1, DNM1, DNM1L, DNM2, DNMT1, DNTTIP2, DOC2A, DOCK7, DOHH, DOK1, DOK4, DOLK, DOLPP1, DOP1B, DPAGT1, DPCD, DPF1, DPF2, DPH1,
DPH2, DPH3, DPH5, DPH7, DPM1, DPM2, DPM3, DPP3, DPP8, DPP9, DPY19L4, DPYSL2, DPYSL3, DR1, DRAM2, DRAP1, DRC10, DRC3, DRC4, DRG2, DSE, DSN1, DSTYK, DTD1, DTL,
DTWD2, DTX3L, DTX4, DUS1L, DUS4L, DUSP1, DUSP19, DUSP4, DUSP6, DUSP7, DUSP8, DVL1, DXO, DYNC1I2, DYNC1LI2, DYNC2I1, DYNC2LI1, DYNLL1, DYNLRB2, DYRK1A, DYRK2, DYRK3, E2F1, E2F2, E2F5,
E2F8, E4F1, EAF1, EAF2, EBAG9, EBF1, EBF3, EBNA1BP2, EBP, ECE1, ECHDC1, ECHDC2, ECI1, ECT2, EDC3, EDC4, EDEM3, EDF1, EDRF1, EEA1, EEF1AKMT2, EEF1E1, EEF1E1-BLOC1S5, EEF1G, EEIG1,
EEPD1, EFCAB13, EFCAB14, EFCAB5, EFCAB6, EFHB, EFHC1, EFHD1, EFL1, EFTUD2, EGLN2, EGR4, EHBP1, EHD1, EHD4, EHHADH, EHMT1, EI24, EID2B, EIF1AY, EIF1B, EIF2AK4, EIF2B1, EIF2B2, EIF2B3,
EIF2B5, EIF2D, EIF2S1, EIF2S3, EIF3D, EIF3E, EIF3F, EIF3G, EIF3H, EIF3I, EIF3K, EIF4E2, EIF4EBP2, EIF4ENIF1, EIF4G1, EIF4G2, EIF4H, EIF5B, EIPR1, ELAC2, ELAVL1, ELF2, ELMO2, ELMOD3, ELOA,
ELOC, ELOF1, ELOVL5, ELP1, ELP2, ELP3, ELP5, ELP6, EMC10, EMC2, EME2, EMG1, EMILIN2, EML2, EMX1, ENC1, ENDOV, ENO1, ENO2, ENOX2, ENPP3, ENPP5, ENSA, ENTPD4, ENTPD7,
ENTR1, EOLA1, EP400P1, EPAS1, EPB41, EPB41L4A, EPB41L4B, EPB41L5, EPC2, EPCAM, EPDR1, EPHB4, EPM2AIP1, EPN1, EPOR, EPS15L1, EPS8, ERAL1, ERAP1, ERAP2, ERBB2, ERBIN, ERCC1, ERCC2, ERCC4,
ERCC6L, ERGIC1, ERH, ERI2, ERI3, ERICH1, ERICH6, ERMP1, ERVK3-1, ESCO2, ESD, ESPL1, ESR2, ESRRA, ESS2, ETFBKMT, ETFRF1, ETHE1, ETNK1, ETV1, ETV4, ETV6, EVI5L, EWSR1, EXD1,
EXD2, EXO1, EXOC2, EXOC4, EXOC8, EXOG, EXOSC2, EXOSC3, EXOSC5, EXOSC6, EXOSC7, EXOSC8, EXOSC9, EXPH5, EXTL3, EYA3, EZH2, F11R, F12, F2R, F3, FAABTP, FAAP20, FAAP24, FADS2,
FAF1, FAHD2A, FAM107B, FAM110A, FAM111A, FAM111B, FAM114A2, FAM117A, FAM120AOS, FAM120C, FAM124A, FAM131A, FAM133B, FAM13A, FAM156A, FAM161B, FAM168A, FAM169A, FAM174C, FAM184A, FAM185A, FAM187A, FAM222A, FAM222B, FAM227A,
FAM228B, FAM234A, FAM241B, FAM3C, FAM43A, FAM47E, FAM53C, FAM76A, FAM76B, FAM81A, FAM86B1, FAM89A, FAM91A1, FANCA, FANCC, FANCD2, FANCI, FAR1, FARP1, FARSA, FASTKD2, FASTKD3, FASTKD4, FASTKD5, FAU,
FBH1, FBLIM1, FBRS, FBXL12, FBXL13, FBXL14, FBXL2, FBXL8, FBXL9P, FBXO16, FBXO21, FBXO22, FBXO24, FBXO27, FBXO28, FBXO30, FBXO31, FBXO38, FBXO45, FBXO48, FBXO5, FBXO7, FBXO8, FBXW11, FBXW2,
FBXW5, FBXW7, FBXW8, FCF1, FCHO1, FCSK, FDFT1, FDXACB1, FECH, FEM1A, FER, FERMT1, FEZ2, FEZF1, FFAR4, FGD4, FGD6, FGF18, FGF9, FGFR2, FGFR4, FGFRL1, FHIP1B, FHIT, FICD,
FIRRM, FIZ1, FKBP14, FKBP15, FKBP3, FKBP5, FKBPL, FLAD1, FLCN, FMN1, FMNL2, FMNL3, FN3K, FNBP4, FNDC11, FNIP1, FNTA, FNTB, FOS, FOSB, FOSL2, FOXA1, FOXD1, FOXJ1, FOXN2,
FOXN3, FOXO3, FOXO6, FOXP1, FOXP2, FOXQ1, FOXRED1, FPGS, FRA10AC1, FRAT1, FRAT2, FRMD3, FRMD4B, FRMD5, FRMD6, FRS2, FRS3, FRYL, FSAF1, FSIP1, FTCDNL1, FTH1, FTO, FTSJ3, FUBP1,
FUNDC1, FUOM, FUS, FUT2, FUZ, FXR2, FXYD3, FXYD5, FYCO1, FYN, FYTTD1, FZD2, FZD4, FZD6, FZD8, FZD9, FZR1, G2E3, G3BP1, G3BP2, GAB2, GABARAPL1, GABPA, GADD45B, GAK,
GAL3ST1, GALNT11, GALNT12, GALNT18, GALT, GAPVD1, GAR1, GARIN5A, GARNL3, GAS2L3, GATAD2A, GATB, GATC, GATM, GBA1, GBA2, GBF1, GBX1, GCA, GCAT, GCC1, GCC2, GCH1, GCLC, GDA,
GDAP1, GDF11, GDF15, GDF9, GDI2, GDPD1, GDPD5, GEMIN2, GEMIN7, GEMIN8, GET3, GET4, GFER, GFI1B, GFM1, GFM2, GFPT1, GGA2, GGCT, GGCX, GGPS1, GHDC, GID4, GID8, GIN1,
GINS1, GINS4, GIPC1, GIPC2, GIT1, GIT2, GJC3, GK, GLB1L, GLCCI1, GLCE, GLE1, GLIPR1L2, GLMN, GLMP, GLO1, GLOD4, GLRX2, GLRX3, GLRX5, GLT8D1, GLT8D2, GLTP, GLUD1, GLUL,
GLYCTK, GLYR1, GMEB2, GMNN, GMPR2, GNA12, GNAI1, GNAI2, GNAI3, GNAL, GNB1L, GNG12, GNL2, GNPAT, GNPDA1, GNPTAB, GNS, GOLGA1, GOLGA2, GOLGA3, GOLGA5, GOLGA7, GOLM2, GOLPH3L, GOLT1B,
GON4L, GON7, GOPC, GORASP1, GOSR1, GOSR2, GPAA1, GPALPP1, GPAM, GPATCH2, GPATCH2L, GPBP1L1, GPC1, GPCPD1, GPD1L, GPD2, GPHRA, GPN1, GPN2, GPNMB, GPR108, GPR137C, GPR162, GPR21, GPR37,
GPRC5C, GPT2, GPX1, GPX2, GPX4, GRAMD1C, GRB14, GRB2, GRIK4, GRIPAP1, GRK6, GRN, GRPEL1, GRPEL2, GSDMD, GSK3B, GSKIP, GSPT1, GSR, GSS, GSTO1, GSTO2, GSTZ1, GTF2A1, GTF2A2,
GTF2B, GTF2F1, GTF2F2, GTF2H3, GTF2H4, GTF3C1, GTF3C3, GTF3C5, GTF3C6, GTPBP1, GTPBP3, GTPBP4, GTSE1, GUCD1, GUCY2C, GUF1, GUK1, GUSB, GVQW3, GXYLT1, GYS1, H1-10, H2AC11, H2AC12, H2AC4,
H2AZ1, H2AZ2, H2BC11, H2BC12, H2BC15, H2BC17, H2BC4, H2BC5, H3C1, H4C1, H6PD, HABP4, HACD2, HACD3, HACL1, HACL2, HAGHL, HAPSTR1, HARBI1, HAS3, HASPIN, HAUS5, HAUS7, HAVCR2, HAX1,
HBP1, HCCS, HCFC1R1, HCFC2, HDAC1, HDAC2, HDAC4, HDAC5, HDAC6, HDAC8, HDDC2, HDGF, HDGFL2, HDHD3, HDLBP, HECTD2, HECTD4, HEG1, HELB, HELQ, HEMK2, HERC4, HERC5, HERC6, HERPUD2,
HES1, HES4, HESX1, HEXIM1, HEXIM2, HGH1, HHAT, HHEX, HIBADH, HIBCH, HIC1, HIF1AN, HIGD2B, HILPDA, HINFP, HINT2, HIPK1, HIRA, HJURP, HK1, HLA-B, HLA-DPB1, HLA-DRA, HLCS, HLTF,
HM13, HMBOX1, HMCES, HMGA1, HMGA2, HMGB1, HMGCL, HMGCR, HMGCS1, HMGN5, HMGXB3, HMGXB4, HMOX1, HMOX2, HNF1A, HNF4A, HNRNPAB, HNRNPC, HNRNPK, HNRNPL, HNRNPLL, HNRNPUL1, HNRNPUL2, HNRNPUL2-BSCL2, HOMER2,
HOMEZ, HOOK1, HOXA13, HOXA4, HOXA7, HOXD8, HP1BP3, HPF1, HPS4, HPSE, HRCT1, HROB, HS3ST1, HS3ST3B1, HSD11B1L, HSD11B2, HSD17B10, HSD17B11, HSD17B2, HSD17B4, HSD17B6, HSF2, HSP90AA1, HSP90AB1, HSP90B1,
HSPA1A, HSPA1B, HSPA2, HSPA4, HSPA5, HSPB6, HSPBP1, HSPE1, HSPE1-MOB4, HSPG2, HSPH1, HTT, HUS1, HYAL2, HYCC1, HYCC2, HYI, HYKK, HYPK, IBTK, ICAM2, ICAM3, ICAM5, ICMT, ID1,
ID3, IDH1, IDH3B, IDI1, IDS, IER2, IER3, IER3IP1, IER5, IER5L, IFI27L1, IFIH1, IFNAR1, IFRD1, IFRD2, IFT122, IFT140, IFT22, IFT25, IFT27, IFT38, IFT43, IFT46, IFT52, IFT54,
IFT70A, IFT70B, IFT74, IFT88, IFTAP, IGF2R, IGFBP6, IGFLR1, IGHMBP2, IK, IKBKB, IKZF4, IKZF5, IL10RA, IL12A, IL23A, IL4I1, IL5RA, IL6ST, ILDR2, ILF2, ILRUN, IMPA1, IMPA2, IMPACT,
INAVA, INCA1, INCENP, INF2, ING1, ING2, ING3, ING4, ING5, INHA, INKA2, INO80B, INO80B-WBP1, INPP5B, INPP5F, INPP5J, INPPL1, INSR, INTS1, INTS14, INTS2, INTS3, INTS4, INTS6, INTS7,
INTS9, INVS, IPO11, IPO13, IQCB1, IQCC, IQUB, IRAK1BP1, IRAK4, IREB2, IRF1, IRF2BP1, IRF2BP2, IRF2BPL, IRF8, IRGQ, IRS2, IRX3, ISCA2, ISG15, ISG20L2, ISL1, ISOC2, IST1, ISY1,
ITGA2, ITGA3, ITGAE, ITGB1BP1, ITGB5, ITK, ITPKB, ITSN2, IVD, JAK3, JARID2, JKAMP, JMJD1C, JMJD4, JMJD8, JMY, JOSD1, JOSD2, JPT1, JPT2, JUND, JUP, KANK1, KANK3, KANSL1,
KANSL1L, KANSL2, KANSL3, KANTR, KAT14, KAT5, KAT6A, KAT6B, KAT8, KATNA1, KATNB1, KATNBL1, KBTBD2, KBTBD4, KBTBD6, KBTBD7, KBTBD8, KCNAB2, KCNC3, KCNIP2, KCNJ5, KCNK1, KCNK10, KCNK6, KCNMB4,
KCTD10, KCTD14, KCTD15, KCTD16, KCTD2, KCTD21, KCTD3, KCTD5, KCTD7, KDF1, KDM1B, KDM4A, KDM4B, KDM4C, KDM4D, KDM5A, KDM5B, KDM5C, KDM6A, KDM7A, KEAP1, KHDC4, KHDRBS1, KHNYN, KIAA0319,
KIAA0319L, KIAA0586, KIAA0753, KIAA1191, KIAA1586, KIAA1958, KIAA2013, KICS2, KIF11, KIF13B, KIF14, KIF16B, KIF18A, KIF18B, KIF1B, KIF1C, KIF20A, KIF22, KIF23, KIF2C, KIF3A, KIF3B, KIFBP, KIFC1, KIZ,
KLC4, KLF11, KLF13, KLF4, KLF5, KLF6, KLF7, KLHDC1, KLHDC10, KLHDC3, KLHDC4, KLHDC8B, KLHDC9, KLHL22, KLHL23, KLHL27, KLHL28, KLHL35, KLHL7, KLHL8, KMT2C, KMT5A, KMT5B, KMT5C, KNSTRN,
KPNA3, KPNA4, KPNB1, KPTN, KRABD4, KRABD5, KRAS, KRIT1, KRT7, KRTCAP2, KTI12, KTN1, KYAT1, L2HGDH, L3HYPDH, L3MBTL2, LACTB, LAD1, LAMA3, LAMB1, LAMC2, LAMP1, LAMTOR1, LAMTOR3, LAMTOR4,
LAMTOR5, LANCL1, LAP3, LARP1, LARP1B, LARP7, LARS1, LARS2, LAS1L, LATS1, LBX2, LCA5, LCA5L, LCLAT1, LDB1, LDHB, LDLR, LDLRAP1, LEMD2, LENG1, LENG8, LEO1, LEPROTL1, LETM2, LGMN,
LGR4, LIG4, LIMA1, LIMS1, LIN37, LIN52, LINC03040, LIPE, LITAF, LIX1L, LLGL2, LLPH, LMAN1L, LMAN2, LMAN2L, LMBR1L, LMCD1, LMF2, LMNA, LMNTD2, LMO4, LMO7, LMTK2, LNP1, LNPK,
LOC441493, LONP1, LONP2, LONRF3, LOXL3, LPCAT1, LRCH3, LRCH4, LRFN4, LRIF1, LRIG2, LRP2BP, LRP3, LRP6, LRPAP1, LRPPRC, LRR1, LRRC27, LRRC28, LRRC42, LRRC49, LRRC59, LRRC73, LRRC74B, LRRC75B,
LRRC8A, LRRC8D, LRRC8E, LRRN2, LRTOMT, LRWD1, LSG1, LSM1, LSM10, LSM11, LSM2, LSM4, LSM5, LSM7, LSR, LTB4R2, LTBP3, LTBP4, LTN1, LUC7L2, LUC7L3, LUZP1, LY6G6E, LYAR, LYPD5,
LYPLA1, LYRM1, LYRM2, LYRM7, LYSET, LYSMD3, LYSMD4, LZIC, LZTFL1, LZTR1, LZTS3, MACC1, MACO1, MACROD2, MAD1L1, MAD2L1BP, MAEA, MAF1, MAFF, MAFG, MAGI1, MAGI3, MAGIX, MAGOHB, MAGT1,
MALSU1, MALT1, MAML1, MAML3, MAMLD1, MAN2A2, MAP1A, MAP1LC3A, MAP1LC3B, MAP1LC3B2, MAP1S, MAP2K1, MAP2K2, MAP2K3, MAP2K7, MAP3K1, MAP3K11, MAP3K12, MAP3K14, MAP3K2, MAP3K3, MAP3K7, MAP3K9, MAP4K1, MAP4K3,
MAPK1, MAPK10, MAPK9, MAPKAP1, MAPRE2, MARCHF2, MARCHF3, MARCHF6, MARCHF9, MARF1, MARK1, MARK4, MARS1, MARVELD2, MAST3, MAST4, MATCAP1, MATCAP2, MAU2, MAX, MAZ, MBD1, MBD4, MBD5, MBLAC2,
MBOAT1, MBOAT2, MBOAT7, MBTD1, MBTPS2, MCC, MCCC1, MCCC2, MCF2L2, MCFD2, MCM2, MCM3, MCM3AP, MCM5, MCM6, MCM7, MCM9, MCMBP, MCOLN1, MCOLN2, MCRIP2, MDC1, MDFI, MDH1, MDH1B,
MDH2, MDM2, MDN1, MDP1, MEA1, MEAK7, MECOM, MECP2, MECR, MED1, MED10, MED14, MED18, MED19, MED23, MED24, MED25, MED26, MED29, MED30, MED7, MED8, MEF2A, MEF2B, MEF2C,
MEIS1, MEIS2, MELK, MEN1, MERTK, MET, METAP1, METAP2, METTL13, METTL15, METTL17, METTL18, METTL21A, METTL25, METTL25B, METTL26, METTL2A, METTL2B, METTL3, METTL5, METTL6, METTL8, MEX3A, MEX3B, MEX3C,
MFAP1, MFAP3, MFF, MFGE8, MFN1, MFSD12, MGAT5, MGME1, MGRN1, MGST2, MGST3, MIA3, MIB1, MIB2, MICB, MICOS13, MICU1, MICU2, MIDEAS, MIDN, MIER1, MIER2, MIF, MIF4GD, MIGA1,
MIIP, MIMS1, MINDY3, MIS18BP1, MITD1, MIX23, MKI67, MKKS, MKLN1, MKNK1, MKNK2, MKRN1, MLF2, MLH1, MLH3, MLIP, MLKL, MLLT1, MLLT3, MLX, MLXIP, MMADHC, MMP11, MND1, MNT,
MNX1, MOB1A, MOB1B, MOB3C, MOB4, MOCS3, MOGAT3, MOGS, MOK, MON1A, MON1B, MON2, MORC2, MORN2, MORN3, MORN4, MOSPD3, MPG, MPHOSPH6, MPI, MPLKIP, MPND, MPP2, MPPE1, MPV17L,
MPV17L2, MPZL1, MPZL3, MR1, MRAS, MRE11, MRI1, MRM3, MROH8, MRPL1, MRPL13, MRPL15, MRPL16, MRPL17, MRPL18, MRPL19, MRPL2, MRPL21, MRPL3, MRPL30, MRPL32, MRPL33, MRPL34, MRPL37, MRPL41,
MRPL43, MRPL44, MRPL45, MRPL46, MRPL47, MRPL49, MRPL50, MRPL51, MRPL53, MRPL55, MRPL57, MRPS10, MRPS11, MRPS16, MRPS17, MRPS18A, MRPS18B, MRPS18C, MRPS21, MRPS22, MRPS23, MRPS24, MRPS25, MRPS27, MRPS28,
MRPS30, MRPS34, MRPS5, MRRF, MRS2, MRTFA, MSANTD4, MSH2, MSH5, MSRB2, MST1, MSTO1, MSX1, MT1X, MT2A, MTAP, MTARC2, MTBP, MTCH2, MTCL1, MTERF1, MTERF2, MTERF3, MTERF4, MTFR2,
MTG1, MTHFD1L, MTHFD2L, MTHFS, MTIF2, MTLN, MTMR12, MTMR14, MTMR4, MTMR9, MTO1, MTOR, MTPN, MTR, MTRES1, MTRF1, MTRF1L, MTRNR2L8, MTRR, MTTP, MTURN, MTX3, MUC1, MUC13, MVB12A,
MVD, MX1, MXD1, MXD4, MXI1, MYBPC1, MYCBP, MYCL, MYH10, MYH14, MYH9, MYL11, MYL12A, MYL12B, MYL5, MYL6, MYL6B, MYLIP, MYO15B, MYO1C, MYO1E, MYO5C, MYO7B, MYOF, MYOM2

Transcription factor: HOXA6 (homeobox A6)
